# mitotic G2 DNA damage checkpoint signaling

Organism: Bos taurus
Source: Gene Ontology annotations
Aspect: biological process
Evidence codes: IBA biological aspect of ancestor; IEA electronic annotation; ISS sequence or structural similarity

A mitotic cell cycle checkpoint that detects and negatively regulates progression through the G2/M transition of the cell cycle in response to DNA damage.

Genes annotated directly (11):
- CDK1 (cyclin dependent kinase 1): involved in, IBA
- CLSPN (claspin): involved in, IBA; IEA
- PLK1 (polo like kinase 1): involved in, ISS; IEA
- TOPBP1 (DNA topoisomerase II binding protein 1): involved in, IBA
- BRCC3 (BRCA1/BRCA2-containing complex subunit 3): involved in, ISS; IEA
- TICRR (TOPBP1 interacting checkpoint and replication regulator): involved in, IBA
- MRNIP (MRN complex interacting protein): involved in, IBA; IEA; ISS
- NBN (nibrin): involved in, IEA; IBA
- ABRAXAS1 (abraxas 1, BRCA1 A complex subunit): involved in, ISS
- BABAM1 (BRISC and BRCA1 A complex member 1): involved in, IEA; ISS; IBA
- BABAM2 (BRISC and BRCA1 A complex member 2): involved in, ISS

Genes annotated directly: involved in, IEA (16):
RINT1 TAOK3 TRIM39 CDKN1A TAOK2 CDK5RAP3 DONSON FOXN3 TAOK1 FZR1 NOP53 UIMC1 BRCA1 DTL BLM CHEK1

Identifier: GO:0007095
Synonyms: G2/M transition DNA damage checkpoint; mitotic cell cycle G2/M transition DNA damage checkpoint; mitotic G2 DNA damage checkpoint; signal transduction involved in G2 DNA damage checkpoint; signal transduction involved in G2/M transition DNA damage checkpoint; signal transduction involved in mitotic G2 DNA damage checkpoint
Parent terms: is a mitotic DNA damage checkpoint signaling; is a mitotic G2/M transition checkpoint
